PMC9691391-7945884.f3.pdf-128-ENSG00000175279 CENPS
Homo sapiens, Enrichr library Rummagene transcription factors

Study: PMC9691391
Set type: gene sets mined from supplementary tables of open-access papers
Resource: https://rummagene.com/

Genes (32):
- OIP5 (Opa interacting protein 5)
- SERAC1 (serine active site containing 1)
- RBL2 (RB transcriptional corepressor like 2)
- NSUN2 (NOP2/Sun RNA methyltransferase 2)
- FIG4 (FIG4 phosphoinositide 5-phosphatase)
- PEX3 (peroxisomal biogenesis factor 3)
- BICD2 (BICD cargo adaptor 2)
- DAP3 (death associated protein 3)
- ALDOC (aldolase, fructose-bisphosphate C)
- ASAP2 (ArfGAP with SH3 domain, ankyrin repeat and PH domain 2)
- PPP1R9B (protein phosphatase 1 regulatory subunit 9B)
- PDHX (pyruvate dehydrogenase complex component X)
- SSX2IP (SSX family member 2 interacting protein)
- DDX54 (DEAD-box helicase 54)
- SLC35G2 (solute carrier family 35 member G2)
- RAB35 (RAB35, member RAS oncogene family)
- TAF1D (TATA-box binding protein associated factor, RNA polymerase I subunit D)
- TMEM67 (transmembrane protein 67)
- RNF115 (ring finger protein 115)
- SOWAHC (sosondowah ankyrin repeat domain family member C)
- LYSMD1 (LysM domain containing 1)
- FRMD5 (FERM domain containing 5)
- PHPT1 (phosphohistidine phosphatase 1)
- ABCC10 (ATP binding cassette subfamily C member 10)
- ASIC3 (acid sensing ion channel subunit 3)
- TBC1D14 (TBC1 domain family member 14)
- GASK1B (golgi associated kinase 1B)
- ITPRIPL2 (ITPRIP like 2)
- PTS (6-pyruvoyltetrahydropterin synthase)
- CNOT1 (CCR4-NOT transcription complex subunit 1)
- MAPKAPK5 (MAPK activated protein kinase 5)
- JAKMIP3 (Janus kinase and microtubule interacting protein 3)
